Organism: Mus musculus
Source: CellMarker 2.0
Tissue: Bone marrow
Condition: normal

Marker genes (5):
- Flt3 (FMS-like tyrosine kinase 3): single-cell sequencing (PMID 28584094)
- Lin: single-cell sequencing (PMID 28584094)
- Cd34 (CD34 antigen): single-cell sequencing (PMID 28584094)
- Kit (Kit proto-oncogene receptor tyrosine kinase): single-cell sequencing (PMID 28584094)
- Ly6a (lymphocyte antigen 6 family member A): reported as Sca-1; single-cell sequencing (PMID 28584094)

Cell type: Lymphoid-primed multipotent progenitor cell(LMPP), Bone marrow
Cell Ontology: CL:0000936
Papers: Reconstructing blood stem cell regulatory network models from single-cell molecular profiles. Proceedings of the National Academy of Sciences of the United States of America 2017 (PMID 28584094)
